Organism: Schizosaccharomyces pombe
Source: PomBase single-locus phenotype annotations

Genes whose perturbation gives this phenotype (1):
- clp1 (Cdc14 family protein phosphatase Clp1): clp1delta (deletion, microscopy) PMID:12546793

Phenotype: normal protein dephosphorylation during mitotic exit
A cellular process phenotype in which protein dephosphorylation is normal during mitotic exit (i.e. indistinguishable from wild type). Protein dephosphorylation is the removal of a phosphate group from a protein amino acid.
Identifier: FYPO:0007893
Parent terms: is a normal protein dephosphorylation during vegetative growth
